Transcription factor: TBX21 (T-box transcription factor 21) (part 1 of 3)
Species: Homo sapiens
Database: UniBind robust binding sites
Method: ChIP-seq peaks with a well-placed motif match, within 1000 bases of a transcription start site; from most of the collection's experiments

Genes with a site, most supported first (7110):
SDF4, B3GALT6, LZIC, NMNAT1, AL357140.2, FBXO6, AC254633.1, CPLANE2, ENSG00000158747, MICOS10, MICOS10-DT, ENSG00000270136, EIF4G3, ECE1, PNRC2, GRHL3, ENSG00000232298, MIR4425, PAFAH2, ARID1A, ENSG00000290006, PIGV, SLC9A1, AL353622.2, RCC1,
YTHDF2, ENSG00000289291, LAPTM5, FOXJ3, ATP6V0B, ENSG00000285649, RNU5D-1, GPBP1L1, TMEM69, TUT4, SCP2, LOC101926907, ENSG00000290013, NFIA, USP1, ITGB3BP, EFCAB7, MIER1, SERBP1, DEPDC1, DEPDC1-AS1, ACADM, ENSG00000230863, FUBP1, MCOLN2,
LOC105378842, BRDT, RPL5, DIPK1A, TMED5, CCDC18, BCAR3, AL049796.1, ABCD3, AC118469.2, ENSG00000234332, S1PR1, EEIG2, CLCC1, WDR47, ATXN7L2, DCLRE1B, AP4B1, TENT5C, PEX11B, GNRHR2, RNVU1-27, MCL1, LOC107985203, THEM4,
GON4L, SYT11, MEF2D, MRPL24, IFI16, FCRL6, SLAMF8, DCAF8, LY9, CD244, AL592295.4, AL592295.5, PRRC2C, RABGAP1L, SMG7, SMG7-AS1, RO60, UCHL5, ASPM, DDX59, DDX59-AS1, ENSG00000288925, LAX1, DSTYK, NUCKS1,
RAB29, AC119673.1, RASSF5, RCOR3, LINC00467, ENSG00000287033, SLC30A1, LINC02608, BPNT1, DUSP10, SDE2, ENSG00000289341, ABCB10, ENSG00000289057, AL160408.2, LINC01132, ENSG00000289377, GNG4, EXO1, ENSG00000288723, COX20, BX323046.2, SH3BP5L, MIR3124, ENSG00000229672,
AL513303.1, IL15RA, LOC107984202, FAM107B, ARL5B, DNAJC1, ABI1, ZEB1, ZEB1-AS1, EPC1, ENSG00000233387, AL121748.1, AL450326.3, CCDC6, EGR2, CTNNA3, SLC25A16, PALD1, PRF1, C10orf55, STAMBPL1, FAS, CEP55, LCOR, CUEDC2,
SUFU, ITPRIP, MXI1, SMC3, ABLIM1, EDRF1, EDRF1-DT, AL158835.2, PTPRE, INPP5A, SIRT3, PSMD13, RRP8, ILK, AC091564.2, ZBED5, ZBED5-AS1, ENSG00000255400, PSMA1, ENSG00000256206, CALCB, NUCB2, CAPRIN1, LOC101929918, PHF21A,
DGKZ, CSTPP1, ARFGAP2, DDB2, PRPF19, ENSG00000257052, SYT7, MTA2, SLC3A2, SNHG1, SNORD25, SNORD26, TRMT112, ZNHIT2, AP003068.3, ENSG00000278952, FRMD8, ENSG00000290057, KAT5, MRPL11, TBC1D10C, ENSG00000260877, LINC02953, CTTN, ENSG00000246889,
ENSG00000238048, FCHSD2, RAB6A, AP002770.1, ENSG00000286943, SYTL2, EED, CTSC, LOC101929174, SLC36A4, AP000786.1, ENDOD1, ENSG00000245552, BIRC2, ATM, BUD13, BUD13-DT, USP2-AS1, MIR4493, SLC37A2, ENSG00000289093, SENCR, ENSG00000287426, CCDC77, ADIPOR2,
ENSG00000246627, ENSG00000242444, FERRY3, RAD51AP1, AKAP3, NDUFA9, ENSG00000255639, MLF2, CLEC2B, KLRD1, BORCS5, LOH12CR2, ATF7IP, ENSG00000244573, ENSG00000290040, AEBP2, ENSG00000250166, IRAG2, AMN1, AMN1-AS1, ABCD2, PUS7L, IRAK4, ARID2, ENSG00000289229,
RPAP3, ENSG00000257433, CACNB3, ENSG00000257954, PRPF40B, ITGB7, CALCOCO1, BLOC1S1, ENSG00000258311, PYM1, RPL41, COQ10A, SLC16A7, IFNG-AS1, MDM2, RAB3IP, RAB3IP-DT, FAABTP, GLIPR1, PHLDA1, AC091214.1, TMTC3, CEP290, ENSG00000139323, GALNT4,
ENSG00000270344, LINC02404, SOCS2, SOCS2-AS1, CDK17, HSP90B1, TTC41P, MIR3652, C12orf75-AS1, SELPLG, CORO1C, AC007637.1, ANKRD13A, ENSG00000280426, SH2B3, PXN, SIRT4, DYNLL1, SRSF9, RHOF, VPS37B, OGFOD2, ABCB9, ENSG00000256028, ARL6IP4,
SBNO1-AS1, DDX55, PAN3, ENSG00000122043, ENSG00000232117, ENSG00000215483, EPSTI1, COG3, RB1, RB1-DT, KPNA3, AL136301.1, ENSG00000275559, ENSG00000176124, INTS6, INTS6-AS1, DHRS12, ENSG00000231856, CKAP2, CKAP2-DT, DIAPH3, BORA, MZT1, CLN5, ENSG00000283208,
NDFIP2, NDFIP2-AS1, GPR18, MIR623, ERCC5, IRS2, AL162497.1, ING1, TRAV14DV4, TRAJ47, DCAF11, NRL, GZMH, SRP54, ENSG00000258704, RALGAPA1, KLHL28, TOGARAM1, ENSG00000214900, GNG2, SYNE2, GPHN, ZFP36L1, AC004828.1, EIF2B2,
FOS, FOXN3, FOXN3-AS1, CALM1, DGLUCY, TC2N, CPSF2, NDUFB1, LGMN, ENSG00000235785, ENSG00000289137, EVL, LINC02280, NDUFAF1, MGA, UBR1, TP53BP1, MAP1A, DUT, DUT-AS1, AC023906.2, MYO5A, RNF111, ENSG00000240163, AC007950.2,
USP3, SNX1, CIAO2A, RNU5B-1, DENND4A, PKM, UBL7, UBL7-DT, CSK, SCAMP5, MTHFS, IL16, WHAMM, BTBD1, MIR4515, WDR93, PEX11A, ZNF710, ZNF774, CHD2, ENSG00000257060, LINS1, ASB7, ECI1, RNPS1,
ENSG00000260778, MIR3178, NLRC3, LINC01569, ENSG00000291073, UQCRC2, AC092119.2, IL21R, APOBR, SGF29, AC020765.2, ATXN2L, AC145285.3, NFATC2IP, HIRIP3, INO80E, ITGAL, ZNF785, AC093249.2, FBRS, MIR762HG, SETD1A, AC135048.3, ZNF668, AC135050.4,
ZNF646, HERPUD1, NLRC5, CFAP69P1, CFAP20, ENSG00000260927, CIAO2B, CES2, CBFB, NOL3, COG4, SF3B3, ZNF19, WWOX, AC009159.2, ENSG00000261471, RNF166, FANCA, SMG6, P2RX5, P2RX5-TAX1BP3, ARRB2, AC087500.2, BACC1, GABARAP,
ENSG00000279641, ZBTB4, ENSG00000181222, VAMP2, RPL26, ENSG00000263809, ENSG00000288750, ELAC2, UBB, MED9, ENSG00000274836, MIEF2, MAP2K3, KSR1, EVI2A, LOC105371734, RFFL, SLFN5, AC022916.1, ENSG00000289211, IKZF3, ORMDL3, RARA, ENSG00000287644, LOC105371773,
ENSG00000279602, DHX8, MRPL10, PNPO, ENSG00000234494, Y_RNA, SAMD14, PPP1R9B, ANKRD40, COX11, STXBP4, TSPOAP1, TSPOAP1-AS1, SKA2, RNFT1, RNFT1-DT, AC005972.3, LIMD2, ICAM2, DDX5, RGS9, RPL38, JMJD6, METTL23, SEPTIN9,
LOC112268198, USP36, AC129510.1, LPIN2, MYL12A, AP005329.3, ANKRD12, NDUFV2-AS1, ENSG00000266969, TTC39C, SS18, RNF138, ENSG00000265008, RMP24, ENSG00000278986, SMAD2, DYM, RPL17-C18orf32, RPL17, SNORD58B, ACAA2, SCARNA17, ENSG00000252139, ENSG00000267322, SNORA37,
POLI, ENSG00000277324, BCL2, AC125437.3, RNF126, ARHGAP45, ABHD17A, DPP9, CLPP, AC011491.3, TNFSF14, PDE4A, KRI1, ILF3, ILF3-DT, ENSG00000230310, ENSG00000266913, CLEC4OP, ENSG00000288618, TPM4, AC008764.7, ENSG00000279748, MYO9B, HAUS8, DDA1,
SUGP2, ARMC6, GATAD2A, ZNF101, FXYD5, TMEM147, TMEM147-AS1, ALKBH6, ENSG00000248101, LOC101927572, SIRT2, NFKBIB, GMFG, SAMD4B, AC011445.2, RAB4B, ENSG00000171570, TMEM91, ENSG00000288773, CALM3, PPP5D1P, LOC124904731, CARD8, CARD8-AS1, BCAT2,
NUCB1, MIR4751, ENSG00000268889, ZNF766, ZNF805, ZNF749, EIPR1, TRAPPC12, LINC01871, ID2, CPSF3, ATAD2B, UBXN2A, ASXL2, CCDC121, GPN1, FOSL2, RASGRP3, HNRNPLL, FOXN2, LOC105374593, ENSG00000227799, VRK2, AC068193.1, USP34,
USP34-DT, MDH1, WDPCP, RAB1A, SPRED2, ETAA1, LINC01829, AAK1, MTHFD2, AC022210.2, KANSL3, ENSG00000290119, AC108463.2, PSD4, PLEKHB2, DARS1, DARS1-AS1, QTMAN, ZEB2, ACVR2A, ORC4, MBD5, CYTIP, TANK, ENSG00000224467,
SCN2A, TTC21B, FASTKD1, MYO3B, GORASP2, WIPF1, CHROMR, NAB1, AC006460.2, GLS, LINC01825, NIF3L1, PPIL3, CFLAR, SCYL2P1, CYP20A1, ENSG00000289294, CD28, ICOS, PIKFYVE, ENSG00000223874, CXCR1, CTDSP1, AC021016.3, CNPPD1,
ENSG00000290093, DNPEP, DNPEP-AS1, DOCK10, TRIP12, FBXO36, ITM2C, PSMD1, ZCCHC3, STK35, ENSG00000274949, ESF1, NDUFAF5, SNX5, MGME1, DTD1, AL110503.1, ACSS1, KIF3B, ENSG00000287850, DLGAP4, RAB5IF, RBL1, AL136172.1, STK4,
ZSWIM1, ZMYND8, ADNP, AURKA, CSTF1, RBM38, ENSG00000218018, STX16, GNAS, PSMA7, TCFL5, SAMSN1-AS1, ATP5PF, GABPA, LTN1, ENSG00000159216, RNU6-1149P, AL844908.2, HDHD5, HDHD5-AS1, USP18, ESS2, MAPK1, LOC124905170, OSM,
EIF3D, ENSG00000225720, LOC101927202, TNRC6B, POLDIP3, Z93241.1, RNU12, TBC1D22A, LOC105377205, TUBGCP6, ENSG00000288871, MAPK11, ARSA, ENSG00000289244, LOC124906209, ENSG00000228242, ENSG00000290044, CCDC174, ENSG00000228956, RAB5A, EFHB, NGLY1, ENSG00000271943, AC097359.3, GORASP1,
TTC21A, EEF1A1P24, FYCO1, ENSG00000288717, ENSG00000288724, NBEAL2, SETD2, PHF7, DENND6A, DENND6A-DT, ATXN7, LRIG1, FRMD4B, FOXP1, LINC00877, GBE1, CRYBG3, ENSG00000282527, ENSG00000250562, SENP7, CD96, GTPBP8, AC074044.1, SIDT1, USF3,
AC093010.2, BTNL12P, EAF2, IQCB1, CD86, PARP14, RNU6-230P, SLC12A8, TPRA1, ATP2C1, PCCB, MRPS22, ENSG00000249290, RASA2, ATR, CCNL1, PDCD10, SERPINI1, AC078795.1, LINC02068, FXR1, KLHL6, KLHL24, VPS8, LPP,
LPP-AS2, FGFRL1, NELFA, RNF4, ENSG00000249673, MRFAP1L1, FGFBP2, PI4K2B, SEPSECS, ENSG00000281501, TBC1D19, TBC1D1, RFC1, RHOH, MRPL1, ENOPH1, HNRNPDL, LIN54, AFF1, ENSG00000284968, ADH5, LOC100507053, H2AZ1, ENSG00000245322, SLC39A8,
NFKB1, AF213884.3, UBE2D3, ENSG00000246560, LEF1, LEF1-AS1, AC004067.1, CASP6, CAMK2D, BBS12, ENSG00000224786, ENSG00000288785, ZNF827, LINC02273, NAF1, CBR4, ENSG00000251445, ENSG00000198948, SPATA4, AGA, ENSG00000254233, OTULIN, OTULIN-DT, SUB1, FYB1,
PTGER4, ENSG00000289540, PRELID3BP5, AC008875.3, ENSG00000177738, ENSG00000251131, ANXA2R, ANXA2R-AS1, PAIP1, GZMK, KIF2A, IPO11, MAST4, AC116337.3, ANKRD31, IQGAP2, AC026726.1, LYSMD3, LUCAT1, Metazoa_SRP, RFESD, CAST, LNPEP, AC009126.1, GIN1,
PPIP5K2, FBXL17, ENSG00000286503, PJA2, FNIP1, ENSG00000273217, ENSG00000279584, TH2LCRR, CDKL3, JADE2, SEC24A, NR3C1, ENSG00000249881, FBXO38, ENSG00000247199, CSNK1A1, IRGM, GM2A, LARP1, HAVCR2, MED7, LOC105377730, ENSG00000288737, BNIP1, ENSG00000253172,
KIAA1191, UIMC1, RGS14, DUSP22, ENSG00000287265, IRF4, SERPINB1, MIR4645, SERPINB6, FAM8A1, ENSG00000286885, MBOAT1, ENSG00000227803, E2F3, H4C1, H4C2, H4C3, H2BC5, H2BC6, ENSG00000283064, H4C4, H4C5, H1-3, H2BC12, H3C12,
ZSCAN23, ILRUN, ETV7, ENSG00000224666, CDKN1A, DINOL, ENSG00000204110, TFEB, TMEM63B, MRPL14, RCAN2, GSTA4, RN7SK, PHF3, ENSG00000290002, ZNF292, LOC124901355, SRSF12, CCNC, HACE1, ENSG00000271099, PREP, PRDM1, ATG5, SNX3,
Z95118.2, SESN1, CEP57L1, CD164, AL359711.2, REV3L, TRAF3IP2-AS1, FYN, CEP85L, SAMD3, SGK1, ENSG00000286646, AIG1, ENSG00000229017, LOC124901426, GINM1, RAET1K, SYNE1, IPCEF1, TMEM242, ENSG00000271040, AL627422.2, LINC02901, TAGAP, ENSG00000288845,
HNRNPA1P49, ANKRD61, COXFA4, AC007029.1, TMEM106B, CBX3, HNRNPA2B1, HIBADH, DPY19L1, COA1, CCM2, VOPP1, BUD23, DNAJC30, PHTF2, TMEM60, DMTF1, DMTF1-AS1, AKAP9, CYP51A1, CYP51A1-AS1, ANKIB1, KRIT1, ENSG00000285953, ENSG00000289027,
ZNF3, ZCWPW1, MEPCE, PLOD3, ZNHIT1, PIK3CG, ZNF800, AHCYL2, UBE2H, ENSG00000244036, LINC-PINT, EXOC4, RNU6-797P, ZNF398, NUB1, DNAJB6, DYNC2I1, ERI1, XKR6, FAM167A, CSGALNACT1, BIN3, R3HCC1, PTK2B, RNU6-1276P,
ESCO2, ELP3, LOC107986935, SARAF, AC044849.1, DCTN6, DCTN6-DT, ERLIN2, LOC102723701, ENSG00000289603, TGS1, TMEM68, ARMC1, PDE7A, ENSG00000272192, AC084082.1, TRAM1, IMPA1, NBN, PIP4P2, VIRMA, VIRMA-DT, CCNE2, PLEKHF2, COX6C,
AC105328.1, AP000424.2, RNU4-83P, ENSG00000253395, KLF10, NUDCD1, ENY2, RAD21, RAD21-AS1, LINC00861, SOD1P3, PCAT2, LOC105375754, CYRIB, TMEM71, SLA, DENND3-AS1, PARP10, RPL8, MIR6850, SMARCA2, PLGRKT, C9orf72, DNAJA1, APTX,
TOMM5, ENSG00000256966, HNRNPK, RMI1, TUT7, ENSG00000288903, ENSG00000231799, ENSG00000285907, GADD45G, ENSG00000289123, SUSD3, ZNF367, SMC2, SUSD1, ENSG00000225513, KIAA1958, ENSG00000230185, LOC102723324, ZBTB43, AL358781.1, POMT1, NTNG2, RALGDS, SURF6, AC079171.1,
AP1S2, CXorf58, APOO, KLHL15, BCOR, MED14, ENSG00000234636, DDX3X, PORCN, PORCN-DT, TBC1D25, PGK1, RTL3, SLC25A53, TMEM164, SEPTIN6, ENSG00000279601, UPF3B, CUL4B, SH2D1A, AIFM1, AL139234.1, IDH3G, SSR4, ENSG00000272438,
KLHL17, AGRN, ACAP3, PUSL1, ATAD3B, SSU72, SSU72-AS1, CDK11B, FO704657.1, GNB1, GNB1-DT, PRKCZ, PRKCZ-DT, SKI, MORN1, RER1, KCNAB2, NPHP4, ACOT7, AL031848.2, PHF13, DNAJC11, PER3, PARK7, ENO1,
ENO1-AS1, ENSG00000290109, PIK3CD-AS1, PIK3CD-AS2, PIK3CD, UBE4B, AL139424.3, CENPS, CENPS-CORT, AL139424.1, SRM, MTOR, MAD2L2, AGTRAP, MTHFR, RNU5E-1, AL021155.5, TNFRSF8, EFHD2, LOC124903852, DNAJC16, ENSG00000235084, ENSG00000237301, PLEKHM2, NECAP2,
RNU1-1, AL137802.2, ENSG00000285853, ENSG00000186301, CROCCP2, BX284668.6, ENSG00000290122, ALDH4A1, CAPZB, HP1BP3, USP48, LINC00339, LINC01635, ENSG00000289694, CDC42, ENSG00000285752, ZBTB40, KDM1A, TEX46, E2F2, ID3, PITHD1, ELOA-AS1, GALE, HMGCL,
CNR2, STPG1, NIPAL3, RCAN3AS, RUNX3, MTFR1L, AL020996.1, STMN1, MIR3917, PDIK1L, SH3BGRL3, DHDDS, HMGN2, ENSG00000289452, AL512408.1, GPATCH3, NUDC, WDTC1, ENSG00000224311, TMEM222, SYTL1, GPR3, AL445490.1, FAM76A, AL020997.5,
STX12, AL020997.2, PPP1R8, ENSG00000286433, PTAFR, SESN2, MED18, SNHG3, TRNAU1AP, SNHG12, SNORA16A, TAF12, AL360012.1, RNU11, EPB41, SRSF4, MECR, PUM1, PEF1, ENSG00000235790, AC114488.3, AL136115.1, PTP4A2, LOC128031832, KHDRBS1,
CCDC28B, HDAC1, MARCKSL1, RBBP4, TSLIG1, S100PBP, YARS1, RNF19B, AK2, ZNF362, ZMYM6, ZMYM1, ENSG00000271741, SFPQ, TFAP2E-AS1, PSMB2, C1orf216, CLSPN, AGO3, TRAPPC3, MAP7D1, THRAP3, STK40, LSM10, MRPS15,
ZC3H12A, LITATS1, MIR6732, SF3A3, AKIRIN1, NDUFS5, PABPC4, ENSG00000229213, LOC130932201, CAP1, PPT1, RLF, ZMPSTE24, ENSG00000259943, ZFP69B, ZNF684, AL356379.2, NFYC, ENSG00000272145, ENSG00000204060, ZMYND12, PPCS, CCDC30, PPIH, ATP6V0CP4,
SLC2A1, SLC2A1-DT, CDC20, CDC20-DT, ELOVL1, ENSG00000288772, IPO13, ENSG00000288573, RPS8, SNORD46, AL592166.1, SNORD55, RNU5E-6P, EIF2B3, TOE1, MUTYH, TESK2, ENSG00000288208, PRDX1, PIK3R3, TSPAN1, RAD54L, NSUN4, MKNK1, ATPAF1,
STIL, FOXD2, CDKN2C, FAF1, ENSG00000290102, OSBPL9, NRDC, CC2D1B, AL513218.2, CPT2, MAGOH, MAGOH-DT, NDC1, YIPF1, IFT25, LRRC42, TCEANC2, TMEM59, MIR4781, ENSG00000225632, TTC4, DHCR24, ENSG00000233203, AC096536.2, USP24,
LINC02777, ENSG00000237352, HOOK1, TM2D1, KANK4, ATG4C, PGM1, JAK1, LINC01359, ENSG00000288804, PDE4B, SLC35D1, IL23R, IL12RB2, SRSF11, AL353771.1, ANKRD13C, ANKRD13C-DT, CTH, PIGK, ENSG00000289212, ZZZ3, USP33, MIGA1, RNA5SP21,
PRKACB, CTBS, ENSG00000284882, SSX2IP, ZNHIT6, SH3GLB1, CLCA4-AS1, LMO4, PKN2, PKN2-AS1, GTF2B, KYAT3, RBMXL1, GBP3, GBP1, GBP2, ENSG00000289582, AC099063.1, LRRC8B, AL596214.1, LRRC8C, LRRC8C-DT, ENSG00000271949, ZNF644, CDC7,
RPAP2, GLMN, GFI1, ENSG00000289544, DR1, ENSG00000223745, MIR760, DNTTIP2, RWDD3, RWDD3-DT, SLC71A1, ENSG00000288826, TRMT13, SASS6, CDC14A, EXTL2, SLC30A7, ENSG00000230946, ENSG00000225938, VAV3-AS1, HENMT1, AL160171.1, GPSM2, TAF13, GNAI3,
ENSG00000290117, CSF1, RBM15, RBM15-AS1, LAMTOR5, LAMTOR5-AS1, KCNA2, CD53, LRIF1, AL360270.3, DENND2D, LOC101928718, DDX20, MAGI3, RSBN1, AL137856.1, HIPK1, TRIM33, BCAS2, NRAS, VANGL1, CASQ2, ATP1A1, ATP1A1-AS1, LINC01762,
CD58, CD2, MAN1A2, TENT5C-DT, WARS2-AS1, RNVU1-4, SRGAP2C, RUMY2, RNVU1-15, RNVU1-2A, RNVU1-14, AC245014.3, RNVU1-31, POLR3C, RNF115, RNVU1-6, ENSG00000233396, AC239799.2, ENSG00000287978, RNVU1-8, PRKAB2, ENSG00000180867, AC242426.2, RNVU1-21, MIR5087,
H2BC18, H2BC21, OTUD7B, ANP32E, RNU2-17P, PRPF3, TARS2, RN7SL473P, GOLPH3L, SETDB1, GABPB2, CDC42SE1, LYSMD1, ENSG00000163156, VPS72, PSMB4, TDRKH, TDRKH-AS1, S100A9, S100A6, S100A4, AL513523.3, CRTC2, JTB, JTB-DT,
UBAP2L, LTAP1, HAX1, UBE2Q1, PMVK, AL451085.1, SHC1, CKS1B, MIR4258, ZBTB7B, ADAM15, EFNA4, EFNA4-EFNA3, SLC50A1, TRIM46, KRTCAP2, MUC1, DAP3, YY1AP1, LMNA, GLMP, TSACC, CCT3, MIR9-1HG, ENSG00000289593,
METTL25B, ISG20L2, HDGF, SH2D2A, ENSG00000286151, FCRL4, PYHIN1, AIM2, ENSG00000279430, PIGM, DCAF8-DT, PEX19, SLAMF7, USF1, ENSG00000289121, KLHDC9, PFDN2, NIT1, DEDD, ENSG00000289141, DUSP12, ATF6, ATF6-DT, MGST3, ALDH9A1,
ENSG00000215838, UCK2, TMCO1, FAM78B, POGK, POU2F1, ENSG00000272205, CD247, AL359962.3, ENSG00000227776, MPC2, DCAF6, SFT2D2, BLZF1, NME7, CCDC181, F5, FIRRM, METTL18, KIFAP3, VAMP4, METTL13, SUCO, FASLG, TNFSF4,
PRDX6, PRDX6-AS1, DARS2, CENPL, ZBTB37, GAS5, RABGAP1L-DT, ENSG00000289425, CACYBP, MRPS14, COP1, ENSG00000236021, LOC124900429, ENSG00000231564, AXDND1, AL353708.1, CEP350, QSOX1, IER5, ENSG00000289589, DHX9, ENSG00000287808, NCF2, APOBEC4, AL445228.1,
NIBAN1, RNF2, IVNS1ABP, ENSG00000273004, AL136987.1, LOC107985241, CFHR4, NEK7, ENSG00000287989, PTPRC-AS1, KIF21B, AL358473.1, CSRP1, CSRP1-AS1, IPO9, IPO9-AS1, PTPN7, LGR6, KDM5B, ADIPOR1, ENSG00000231547, TMEM183A, LINC01353, BTG2, BTG2-DT,
ATP2B4, SNRPE, MDM4, CDK18, ELK4, SLC41A1, ENSG00000286619, RHEX, ENSG00000285417, LOC124900428, IKBKE, EIF2D, DYRK3, DYRK3-AS1, YOD1, PFKFB2, ENSG00000203709, PLXNA2, TRAF3IP3, UTP25, PPP2R5A, NSL1, TATDN3, FLVCR1, FLVCR1-DT,
RPS6KC1, SMYD2, CENPF, GPATCH2, SPATA17, RRP15, EPRS1, ENSG00000227925, BROX, AIDA, TLR5, LOC124904522, CAPN2, TP53BP2, ENSG00000288999, DEGS1, LBR, ENSG00000289962, SRP9, PARP1, ARF1, GUK1, IBA57, IBA57-DT, OBSCN-AS1,
H2BC27P, RNA5SP18, GALNT2, EGLN1, ENSG00000229228, PCNX2, ENSG00000251508, IRF2BP2, LINC00184, LNCATV, ENSG00000258082, RBM34, ENSG00000289114, ARID4B, GGPS1, TBCE, LYST, ERO1B, LGALS8, LGALS8-AS1, HEATR1, CHRM3-AS2, GREM2, RNU5F-8P, OPN3,
CHML, AL133390.1, AKT3-IT1, AKT3, ZBTB18, ENSG00000289055, ENSG00000289439, ADSS2, HNRNPU, BX323046.1, DRC8, ENSG00000272195, TFB2M, CNST, AHCTF1, ZNF692, ZNF692-DT, RNA5SP298, GTPBP4, AL359878.1, WDR37, IDI1, PITRM1, KLF6, ENSG00000288755,
TASOR2, GDI2, AL596094.1, RBM17, PFKFB3, PFKFB3-AS1, PRKCQ-AS1, SFMBT2, TAF3, GATA3, AL136369.2, CELF2, UPF2, DHTKD1, CDC123, NUDT5, CAMK1D, SUV39H2, ENSG00000272853, DCLRE1C, MINDY3, RSU1, LOC105376435, TRDMT1, VIM,
STAM, STAM-DT, SKIDA1, AL358780.1, AL158211.3, PIP4K2A, MSRB2, ENSG00000286924, ARHGAP21, ENKUR, APBB1IP, PDSS1, SELENOOLP, ENSG00000279212, MASTL, YME1L1, ACBD5, AL160291.1, RAB18, SVIL, LOC105376478, ENSG00000289898, ARHGAP12, ENSG00000233825, ITGB1,
ITGB1-DT, CUL2, CREM, AL392046.1, ZNF37A, ENSG00000283930, BMS1, CSGALNACT2, CSGALNACT2-DT, HNRNPF, SNORD3J, ENSG00000230555, RASSF4, TMEM72-AS1, AL353801.3, ZNF22-AS1, ZNF22, MARCHF8, ENSG00000289636, ARHGAP22, SGMS1, ENSG00000226200, CISD1, IPMK, ANK3,
CDK1, ARID5B, NRBF2, TATDN1P1, MIR1296, JMJD1C, JMJD1C-AS1, AL133551.1, SIRT1, HNRNPH3, PBLD, CCAR1, KIFBP, SRGN, TACR2, TYSND1, EIF4EBP2, VSIR, DDIT4, DDIT4-AS1, DNAJB12, P4HA1, DNAJC9, DNAJC9-AS1, ENSG00000288559,
MRPS16, ENSG00000227540, CFAP70, RPL26P6, MSS51, ENSG00000237139, USP54, AC073389.1, POFUT4, ENSG00000279689, CHCHD1, ENSG00000288823, NDST2, ENSG00000272916, ADK, VDAC2, POLR3A, ZMIZ1-AS1, TMEM254, ENSG00000230091, TSPAN14, ENSG00000278333, AL844892.2, WAPL, WAPL-DT,
SHLD2, GLUD1, ATAD1, CFL1P1, PTEN, ACTA2, IFIT3, RPP30, TNKS2, TNKS2-DT, KIF11, FRA10AC1, NOC3L, PDLIM1, TCTN3, ENTPD1-AS1, TLL2, PIK3AP1, ARHGAP19, ARHGAP19-SLIT1, FRAT1, RRP12, PGAM1, MMS19, C10orf62,
GOLGA7B, GOLGA7B-DT, R3HCC1L, DNMBP, CHUK, ENSG00000227492, CWF19L1, OLMALINC, ENSG00000289301, NDUFB8, ENSG00000255339, LZTS2, SFXN3, PDZD7, KAZALD1, KAZALD1-DT, BTRC, FBXW4, AC010789.2, FGF8, OGA, KCNIP2-AS1, HPS6, LDB1, PPRC1,
NOLC1, FBXL15, TRIM8, ENSG00000166272, CNNM2, LOC107984265, PCGF6, TAF5, PDCD11, ATP5MK, SH3PXD2A-AS1, SH3PXD2A, STN1, GSTO1, ENSG00000228261, CFAP58, CFAP58-DT, AL360182.2, DUSP5, SHOC2, BBIP1, GPAM, CASP7, RAB11FIP2, CASC2,
CACUL1, SFXN4, RGS10, INPP5F, SEC23IP, ATE1, ENSG00000226864, NSMCE4A, PLEKHA1, C10orf88, IKZF5, ACADSB, BUB3, FAM53B, AL731577.1, LINC01163, BNIP3, ADAM8, TUBGCP2, ZNF511, ZNF511-PRAP1, CALY, BET1L, RIC8A, IFITM1,
SIGIRR, PTDSS2, PHRF1, TALDO1, GATD1, GATD1-DT, SLC25A22, PANO1, RPLP2, CRACR2B, POLR2L, TSPAN4, TOLLIP, TOLLIP-DT, TNNI2, LSP1, ASCL2, CD81, TSSC4, KCNQ1OT1, OSBPL5, STIM1, STIM1-AS1, AC090587.2, RRM1,
TRIM22, CAVIN3, PPFIBP2, SYT9-AS1, TMEM41B, IPO7, ZNF143, ZNF143-AS1, WEE1, ENSG00000289518, AMPD3, RNF141, IRAG1-AS1, CTR9, EIF4G2, LOC101928053, MICAL2, FAR1, LINC02683, COPB1, CYP2R1, C11orf58, RPS13, SAA2, HPS5,
GTF2H1, TSG101, ENSG00000289499, UEVLD, SPTY2D1, ZDHHC13, HTATIP2, PRMT3, SVIP, AC006299.1, KIF18A, METTL15, ARL14EP, ARL14EP-DT, DNAJC24, DCDC1, ELP4, IMMP1L, ENSG00000227160, QSER1, HIPK3, ENSG00000284969, NAT10, EHF, ENSG00000289526,
COMMD9, PRR5L, API5, AC068205.2, ALKBH3, ENSG00000246250, ACCS, PRDM11, PEX16, LOC101928894, AC116021.1, ATG13, HARBI1, NR1H3, ACP2, MADD, PSMC3, AC090559.2, CELF1, FNBP4, PTPRJ, SSRP1, SLC43A1, CLP1, ZDHHC5,
SELENOH, ENSG00000254732, ZFP91, ENSG00000255073, FAM111B, ENSG00000289635, FAM111A, AP000640.1, CCDC86, AP000777.2, CD6, CD5, VPS37C, TKFC, DDB1, TMEM138, CYB561A3, DAGLA, FADS2, FADS1, AP003064.2, EEF1G, ENSG00000289562, TTC9C, TMEM179B,
AP001160.3, NXF1, WDR74, RNU2-2, SNORD27, PLAAT4, ENSG00000270269, ATL3, MARK2, RCOR2, NAA40, MACROD1, FKBP2, LOC114841035, PPP1R14B, PPP1R14B-AS1, PRDX5, SF1, ENSG00000269038, MAP4K2, EHD1, PPP2R5B, SAC3D1, CDCA5, ZFPL1,
SYVN1, SLC25A45, NEAT1, ENSG00000278144, ENSG00000278050, ENSG00000277599, ENSG00000289259, ENSG00000289883, MALAT1, ZNRD2, ENSG00000260233, EHBP1L1, ENSG00000289339, ENSG00000290026, SIPA1, RELA, CFL1, EFEMP2, FIBP, FOSL1, DRAP1, C11orf68, BANF1, EIF1AD, SF3B2,
RAB1B, ENSG00000254762, RIN1, B4GAT1, B4GAT1-DT, AP001107.5, NPAS4, DPP3, ENSG00000255517, BBS1, RBM14, RBM14-RBM4, RCE1, KDM2A, AP001885.2, PPP1CA, ENSG00000255949, PTPRCAP, PITPNM1, NDUFV1, NDUFV1-DT, NUDT8, TCIRG1, ENSG00000289908, KMT5B,
C11orf24, LOC105369363, TESMIN, IGHMBP2, MRPL21, FADD, NADSYN1, RNF121, XNDC1N, XNDC1N-ZNF705EP-ALG1L9P, NUMA1, LRRC51, LRTOMT, CLPB, ARAP1, ATG16L2, ENSG00000285693, ARHGEF17, RELT, FAM168A, PAAF1, COA4, UCP2, AP003717.4, LIPT2,
LIPT2-AS1, SPCS2, XRRA1, AP001972.4, ENSG00000255136, ARRB1, RPS3, SNORD15A, AP002815.1, GDPD5, DGAT2, DGAT2-DT, AP001189.5, AP003119.3, PAK1, RSF1, AAMDC, INTS4, NDUFC2, NDUFC2-KCTD14, USP35, KCTD21, TENM4, PRCP, DDIAS,
CCDC90B, ENSG00000255234, TMEM126A, CREBZF, CCDC83, ENSG00000279742, PICALM, ENSG00000254699, ENSG00000288809, ME3, TMEM135, SMCO4, CEP295, TAF1D, BKGD, ENSG00000284057, PANX1, C11orf97, FUT4, SRSF8, SESN3, FAM76B, CEP57, CCDC82, JRKL,
BIRC3, ENSG00000288833, TMEM123, TMEM123-DT, AP001486.2, DYNC2H1, ENSG00000204403, CASP4, CWF19L2, CUL5, AP003307.1, NPAT, POGLUT3, ZC3H12C, RDX, ENSG00000290078, DIXDC1, DLAT, NCAM1, ZW10, RBM7, C11orf71, ENSG00000255663, PAFAH1B2, ENSG00000254678,
SIDT2, CEP164, AP000892.1, FXYD2, CD3D, UBE4A, KMT2A, DDX6, COX7CP3, UPK2, H2AX, C2CD2L, NLRX1, USP2, NECTIN1, ENSG00000254854, OAF, SORL1, SORL1-AS1, GRAMD1B, ZNF202, ENSG00000290080, ROBO3, TMEM218, ENSG00000289631,
EI24, STT3A, ENSG00000149557, ST3GAL4, GSEC, ENSG00000289398, ETS1, MIR6090, ETS1-AS1, FLI1, PRDM10, PRDM10-DT, APLP2, ADAMTS15, SNX19, VPS26B, NCAPD3, KDM5A, ENSG00000256672, WNK1, RNU4ATAC16P, RAD52, CACNA2D4, FOXM1, RHNO1,
TULP3, TSPAN9, CRACR2A, ENSG00000283138, PARP11, CCND2, ENSG00000285901, CHD4, ZNF384, ENSG00000289303, PTMS, LRRC23, ENSG00000111671, RPL13P5, ENO2, C12orf57, RNU7-1, U47924.2, EMG1, PHB2, ENSG00000290146, LPCAT3, C1RL, C1RL-AS1, AC018653.3,
FOXJ2, NECAP1, ENSG00000279865, M6PR, KLRG1, AC006581.1, CD69, AC091814.1, ENSG00000255958, KLRK1-AS1, MAGOHB, STYK1, PRB3, RNU7-60P, ETV6, CREBL2, GPR19, CDKN1B, H4C16, WBP11, C12orf60, ARHGDIB, LDHB, ENSG00000285854, CMAS,
C2CD5, ETNK1, ETNK1-DT, BCAT1, ENSG00000255921, AC087239.1, ENSG00000289928, INTS13, FGFR1OP2, ENSG00000247903, TM7SF3, BMAL2, FAR2, IPO8, AC012673.1, CAPRIN2, DDX11, DDX11-AS1, SINHCAF, FLJ13224, ETFBKMT, RESF1, ENSG00000255760, ALG10, CPNE8,
ENSG00000257718, KIF21A, YAF2, PPHLN1, TWF1, PLEKHA8P1, ANO6, AC009248.2, SCAF11, ENSG00000289046, SLC38A1, SLC38A2, SLC38A2-AS1, SLC38A4-AS1, AMIGO2, PCED1B, HDAC7, TMEM106C, ENSG00000279840, SENP1, PFKM, ASB8, CCNT1, AC117498.1, DRC2,
RPL32P27, ARF3, ENSG00000272822, RHEBL1, DHH-AS1, TUBA1B, ENSG00000258017, TUBA1A, MCRS1, FMNL3, TMBIM6, BCDIN3D, RACGAP1, SMARCD1, ATF1, CSRNP2, TFCP2, AC068987.2, TMDD1, KRT85, EIF4B, SPRYD3, SOAT2, MYG1, MYG1-AS1
